Disease: Murine Acquired Immunodeficiency Syndrome
Species: Mus musculus
Database: Rat Genome Database disease ontology annotations
Description: Acquired defect of cellular immunity that occurs in mice infected with mouse leukemia viruses (MuLV). The syndrome shows striking similarities with human AIDS and is characterized by lymphadenopathy, profound immunosuppression, enhanced susceptibility to opportunistic infections, and B-cell lymphomas.
Identifier: DOID:9006623
Synonyms: MAIDS; Murine Acquired Immune Deficiency Syndrome; Murine Acquired Immuno Deficiency Syndrome; Murine AIDS
Parent terms: is a syndrome; is a Tumor Virus Infections; is a Rodent Diseases; is a Retroviridae Infections
Evidence codes: IEP expression pattern; IMP mutant phenotype

Genes annotated directly (6):
- Il10 (interleukin 10): IEP PMID:23415673
- Cd40 (CD40 antigen): susceptibility, IMP PMID:12438641
- Apobec3 (apolipoprotein B mRNA editing enzyme, catalytic polypeptide 3): disease progression, IMP PMID:23725696
- Nfkbia (nuclear factor of kappa light polypeptide gene enhancer in B cells inhibitor, alpha): IEP PMID:10429205
- Rnasel (ribonuclease L (2', 5'-oligoisoadenylate synthetase-dependent)): IMP PMID:23725696
- Cd40lg (CD40 ligand): treatment, IMP PMID:8642687
